# insulin resistance

Organism: Homo sapiens
Source: Harmonizome dataset GWASdb SNP-Phenotype Associations
Set type: phenotype
Association: gene-phenotype associations by manual GWAS curation
Measurement: genetic association by data aggregation from genome-wide association and other genetic association studies

diminished effectiveness of insulin in lowering plasma glucose levels (Experimental Factor Ontology, EFO_0002614)

Genes (578):
PON1, ARAP1, MADD, PCSK1, TCF7L2, SLC30A8, SGSM2, AHCYL2, DNAJC27, DDX54, CD36, BLTP3A, DOCK4, ZKSCAN8P1, NUCKS1, SNX7, ZNF483, PPARGC1B, ADAM10, LOC100128714, FYB2, C12orf60, TRPM3, PCSK5, RFK,
MCM8, GCNT1, DAB1, ZNF664-RFLNA, PDE10A, YAP1, SCUBE1, JMJD1C, HHLA2, CSMD1, TSHZ1, CACNA1D, PRKN, SHANK2, RETN, EXD3, PUS7, ZFAND3, FYN, CNTN3, CWF19L2, ENPP3, KDM4C, SLC30A4, C6,
LARGE1, CCDC88C, SEZ6L, TNNI3K, ALK, MBOAT1, CDH13, RORA, PITRM1, APP, CAPZB, PCNX2, MINDY2, PFKP, GRK5, SLC24A4, ASIC2, BRD7, PRICKLE2, ANKS1B, MPPE1, NKAIN3, IQSEC1, PRR16, ITPR1,
CDKAL1, NEBL, NIBAN1, KSR2, CADPS, FBXL17, HOMER3, PTPDC1, ZNF71, SLC25A26, SCAI, NPHP3-AS1, LINC01194, DSCAM, GPA33, GEMIN4, BCKDHB, NR5A2, PHACTR1, THOC5, ZCCHC14, SORCS2, EIPR1, ASB7, CFAP61,
NAV2, SEMA6D, PTPRM, BCAR3, SMYD3, CRYZL1, PRR5, ENTREP2, LUZP2, WLS, BRIP1, THSD7B, ZDHHC21, NT5DC1, NR3C2, PRDM2, DNAH7, D21S2088E, GALNT10, B4GALT6, LHFPL6, CAPN9, GRIA3, RPL3L, LRRC4C,
INPP4A, GJA5, EYA2, CDH11, GPC5, ADAM12, TNRC6B, TCP11L2, NOL4, SASH1, FSTL4, PTPRN2, FOXP1, MFAP5, NPAS3, COLEC12, RBM47, CNTNAP2, PARD3B, RNF220, TAFA2, TGFBRAP1, MYH11, LOC100129345, RAPGEF1,
CTNNA3, BMAL1, MICOS10, AKAP6, UNC5C, CDA, CFAP144, LPP, PTPRT, BCAT1, SNCAIP, DDX31, SRPK2, PDYN, EPHB2, LIPC, KDSR, UBE2N, PIGN, HGF, LIN28B, TMEM181, LOC100289495, CDH5, PDLIM5,
ARHGAP22, ADAMTS9-AS2, SLC14A1, CMKLR2, TAFA5, PDE4D, TRPC6, ARHGEF28, RFTN2, SOX5, WDR64, LINC00578, COL6A3, FCHSD2, ZNF521, MTHFD1L, COL13A1, PTPN5, GNA14, RBFOX3, RAD51B, GRM5, WDR86, OR51B5, STK38,
GRIK2, FBXO32, AGAP1, RELCH, MAGI2, FHIT, BTG1, LRRC32, DPYD, CDH12, MCTP1, ASTN2, LINC01630, ZDHHC7, TRMT9B, CNTN4, MYOM3, LMX1A, SLC8A1, SNED1, PCCA, PPP2R2B, PSD3, IRF6, LOC100287651,
TENM4, IGSF21, KCNIP4, ACSS3, CLTA, NRG1, TBX5, LTBP1, TSHZ2, NAPB, GLIS3, CDKL1, SLC35F4, IFT46, CSGALNACT1, ATP10A, GALNT13, ANKRD16, ZNF551, AVEN, DDX10, ZNF597, PXT1, KCTD20, KRT81,
PDSS1, DLEU7, TMPRSS15, PEX5L, FRY, MDGA2, MACROD2, SAMSN1, PGCKA1, CSRNP3, MYOM1, MYH16, CLVS1, CSN1S1, SRGAP3, FLJ45872, CHD7, PLCL1, ARHGAP24, PRICKLE1, ATP6V1H, ASPN, ZNF610, XIRP2, GRHL2,
BEND5, LRFN2, MAML2, ECM2, GYPC, CTBP2, ADAMTS6, C2CD2, PDCD6IP, LINGO2, ARHGAP31, TYSND1, IL7R, ISM1, KCNK16, BACE2, OSBPL3, ENPP5, MYO5B, CYSTM1, SOHLH2, DCP1B, MATN2, ADARB1, RBFOX1,
RFTN1, DACT2, SHPK, BRCA2, DPT, ZFHX3, WDR70, HHAT, TESK2, C8A, ALDH18A1, ABCC5, SLCO1B1, LDLRAD3, SHROOM3, PPM1H, ZCCHC24, FMN1, DTNA, TLR7, DNAH6, NFATC2, KCNJ6, WASF1, IRF4,
CDC40, CTNND2, IDH3B, ORC1, ABCA4, ROBO2, ATXN1, FGD4, IFI16, UMODL1, PCSK6, GPC6, TRAPPC9, COL15A1, GABRA4, MRTFB, ANK3, ENOX1, LY9, ABRAXAS2, DNAJC25, MUC22, LDB2, ZFAT, AFAP1,
PALM2AKAP2, RGS6, MPP7, CPPED1, CACNA1C, CADM2, DNAH17, AICDA, UBTD1, PRKCB, ST3GAL3, LOC100505776, CNTNAP4, KIF16B, DYNC1H1, FAM163A, CACNA2D3, PANX1, FHAD1, GINS1, PCYT1A, NR1D2, ZSCAN4, ADGRB3, SPTBN1,
PRKG1, ERC2, CASP8, CDK5, ZNF485, CREB3L2, PDZD2, RPS6KA2, DYNC1I1, PTPRD, MREG, RBBP5, RRP1B, BPIFB4, MUTYH, RYR2, BCL2, PRDM6, LOC440600, UCP2, LRCH1, KIF6, PRKAR2B, IFNGR2, FBXO21,
H2BC12, FMNL2, CRIM1, ANKRD27, FNDC1, LNX1, HK2, WWOX, POU6F2, EPB41L4A, MRPS6, SOX6, ANKMY1, HS2ST1, ESR2, HSD17B2, FLACC1, SLA, RGS7, IGSF5, UBE2L6, NELL1, ATP1A1-AS1, TIMMDC1, EPHA1,
SULF2, CRACD, MSI2, PODN, MYO16, SIL1, PIK3R1, NKAIN2, VPS41, PTPRR, CDH4, VASH1, RYR3, SCIMP, XYLT1, INPP4B, LIPG, FLVCR2, CNMD, PARP15, LINC00309, RUFY1, KCNMB1, SREBF2, GALNT17,
USH2A, STAT3, FANCC, CMIP, PLA2G4A, ABCC4, SLC2A9, PRKCQ, PIEZO2, PROM1, GLP2R, UNC79, CRB1, LRP1B, LPA, PELI2, TAL1, NSUN2, SRGAP1, IRF8, ATP6V0A4, MYO3B, ITSN1, CEP164, PPFIBP1,
TLK1, CHRM5, NEDD4L, MYT1L, MACROH2A2, CADM1, PEBP4, SLC7A1, CCND2, EPB41L4B, PROX1-AS1, LRRTM4, AFG1L, TCTN1, LPAL2, HIVEP3, RPTOR, NHLRC2, ATP11A, SHB, VKORC1L1, NFAM1, LOC339593, SOS1, BICC1,
GIT2, PDE6H, SVBP, PTCHD4, DAPK1, PACS2, ARHGDIB, SMAP1, CPVL, MAGI1, EPB41L3, TRAPPC11, PLS1, BBOF1, MIR31HG, NLRP13, MYO5A, AKR1B10, SGK1, NRP2, RIN2, MTUS1, SEMA6A, RAI14, CDH23,
PCSK2, ACTL6A, TPH1, VEPH1, MPPED2, CNTN1, PKNOX1, GIMAP4, SBF2, PALLD, FUT9, CAMSAP2, PPFIBP2, IQCJ, MEIS2, JPH2, LOC285692, TFAM, COL22A1, CC2D2B, DERL1, STK32B, IL17RD, RUNX1, TBC1D9B,
DLGAP1, RASGRF2, ATP1A1, EBF4, SYT11, ECHDC3, PSTPIP2, PPFIA2, SCARB1, METTL21A, LINC00310, PKP4, ZFYVE9, MYRIP, MRO, DCLK2, DLGAP2, VTI1A, CAMTA1, STT3A, SCNN1B, ITGA8, MTG1, FDCSP, CFAP57,
AGBL1, SUGCT, BCO2

Link: http://jjwanglab.org/gwasdb/gwasdb2/gwasdb2/go_trait/HP:0000855
